Phenotype: Truncus arteriosus
Species: Homo sapiens
Database: Human Phenotype Ontology gene annotations
Description: A single arterial trunk arises from the cardiac mass. The pulmonary arteries, aorta and coronary arteries arise from this single trunk with no evidence of another outflow tract.
Identifier: HP:0001660
Synonyms: Common arterial trunk
Parent terms: is a Congenital malformation of the great arteries

Genes with this phenotype in their diseases (27):
- ARVCF (ARVCF delta catenin family member): 22q11.2 deletion syndrome (ORPHA:567, very frequent)
- BCR (BCR activator of RhoGEF and GTPase): Distal 22q11.2 microdeletion syndrome (ORPHA:261330, frequent)
- COMT (catechol-O-methyltransferase): 22q11.2 deletion syndrome (ORPHA:567, very frequent)
- CRKL (CRK like proto-oncogene, adaptor protein): Distal 22q11.2 microdeletion syndrome (ORPHA:261330, frequent)
- DLL4 (delta like canonical Notch ligand 4): Adams-Oliver syndrome 6 (OMIM:616589, 1/23)
- GATA6 (GATA binding protein 6): heart defects, congenital, and other congenital anomalies (OMIM:600001, 1/15); conotruncal heart malformations (OMIM:217095)
- GJA5 (gap junction protein alpha 5): chromosome 1q21.1 deletion syndrome (OMIM:612474, 1/21)
- GJA8 (gap junction protein alpha 8): chromosome 1q21.1 deletion syndrome (OMIM:612474, 1/21)
- GP1BB (glycoprotein Ib platelet subunit beta): 22q11.2 deletion syndrome (ORPHA:567, very frequent)
- HIRA (histone cell cycle regulator): 22q11.2 deletion syndrome (ORPHA:567, very frequent)
- ITPR1 (inositol 1,4,5-trisphosphate receptor type 1): aniridia-cerebellar ataxia-intellectual disability syndrome (OMIM:206700, 1/5)
- JMJD1C (jumonji domain containing 1C): 22q11.2 deletion syndrome (ORPHA:567, very frequent)
- MAPK1 (mitogen-activated protein kinase 1): Distal 22q11.2 microdeletion syndrome (ORPHA:261330, frequent)
- NEK8 (NIMA related kinase 8): renal-hepatic-pancreatic dysplasia 2 (OMIM:615415, 2/3)
- NKX2-5 (NK2 homeobox 5): conotruncal heart malformations (OMIM:217095)
- NKX2-6 (NK2 homeobox 6): conotruncal heart malformations (OMIM:217095)
- PLXND1 (plexin D1): Common arterial trunk (ORPHA:3384, obligate); congenital heart defects, multiple types, 9 (OMIM:620294, 5/10)
- PSMD12 (proteasome 26S subunit, non-ATPase 12): Stankiewicz-Isidor syndrome (OMIM:617516, 1/4)
- PUF60 (poly(U) binding splicing factor 60): Intellectual disability-cardiac anomalies-short stature-joint laxity syndrome (ORPHA:508498, occasional); 8q24.3 microdeletion syndrome (ORPHA:508488, occasional); 8q24.3 microdeletion syndrome (OMIM:615583, 1/6)
- RAB34 (RAB34, member RAS oncogene family): orofaciodigital syndrome 20 (OMIM:620718, 1/4)
- RREB1 (ras responsive element binding protein 1): 22q11.2 deletion syndrome (ORPHA:567, very frequent)
- SEC24C (SEC24 homolog C, COPII component): 22q11.2 deletion syndrome (ORPHA:567, very frequent)
- SMAD2 (SMAD family member 2): congenital heart defects, multiple types, 8, with or without heterotaxy (OMIM:619657, 1/1)
- STRA6 (signaling receptor and transporter of retinol STRA6): microphthalmia, syndromic 9 (OMIM:601186, occasional)
- TBX1 (T-box transcription factor 1): 22q11.2 deletion syndrome (ORPHA:567, very frequent); DiGeorge syndrome (OMIM:188400); conotruncal heart malformations (OMIM:217095)
- TMEM260 (transmembrane protein 260): structural heart defects and renal anomalies syndrome (OMIM:617478, 2/4)
- UFD1 (ubiquitin recognition factor in ER associated degradation 1): 22q11.2 deletion syndrome (ORPHA:567, very frequent)
